# base conversion or substitution editing

Organism: Homo sapiens
Source: Harmonizome dataset GO Biological Process Annotations 2015
Set type: biological process

Any base modification or substitution events that result in alterations in the coding potential or structural properties of RNAs as a result of changes in the base-pairing properties of the modified ribonucleoside(s). (Gene Ontology, GO_0016553)

Genes (7):
A1CF, ADAR, ADARB1, APOBEC1, APOBEC3F, APOBEC3G, NUDT16

Link: http://amigo.geneontology.org/amigo/term/GO:0016553
